Phenotype: normal growth on iron
Species: Schizosaccharomyces pombe
Database: PomBase single-locus phenotype annotations
Description: A phenotype in which vegetative cell population growth is normal (i.e. indistinguishable from wild type) in a medium containing iron ions.
Identifier: FYPO:0007121
Synonyms: normal cell population growth in presence of iron; normal cell population growth on iron; normal cell population growth on iron ion; normal growth on iron ions; normal vegetative cell population growth on iron
Parent terms: is a normal vegetative cell population growth

Genes whose perturbation gives this phenotype (5):
- fet4 (iron/zinc ion transporter): fet4delta (deletion, cell growth assay) PMID:35079912
- fio1 (Fe transporter/Cu oxidase Fio1): fio1delta (deletion, cell growth assay) PMID:35079912
- mti3 (mitochondrial translation initiation factor): mti3delta (deletion, cell growth assay) PMID:31350787
- pdt1 (Nramp family Mn(2+) transporter): pdt1delta (deletion, cell growth assay) PMID:35079912
- php4 (CCAAT-binding factor complex repressor Php4): php4delta (deletion, cell growth assay) PMID:38272226
